NADOLOL
Homo sapiens, Harmonizome dataset DGIdb Drug Targets 2026

Nadolol is a diastereoisomeric mixture consisting of equimolar amounts of the four possible 2,3-cis-isomers of 5-[3-(tert-butylamino)-2-hydroxypropoxy]-1,2,3,4-tetrahydronaphthalene-2,3-diol. (Chemical Entities of Biological Interest Ontology, CHEBI_7444)

Link: https://dgidb.org/results?searchType=drug&searchTerms=NADOLOL
Set type: drug
Association: protein-drug associations by data aggregation and curation
Measurement: association by data aggregation

Genes (8):
SLCO1A2, GRK4, LPL, ADRB1, GRK5, ADRB2, ADRB3, ADRA2C
